Organism: Homo sapiens
Source: Harmonizome dataset GO Biological Process Annotations 2023
Set type: biological process
Association: gene-biological process associations from curated gene annotations
Measurement: association by literature curation

Genes (22):
- VPS72 (vacuolar protein sorting 72 homolog)
- DMAP1 (DNA methyltransferase 1 associated protein 1)
- ACTB (actin beta)
- MSL3B (MSL complex subunit 3B)
- MEAF6 (MYST/Esa1 associated factor 6)
- BRD8 (bromodomain containing 8)
- MSL3 (MSL complex subunit 3)
- TRRAP (transformation/transcription domain associated protein)
- EPC2 (enhancer of polycomb 2)
- MBTD1 (mbt domain containing 1)
- ING3 (inhibitor of growth family member 3)
- YEATS4 (YEATS domain containing 4)
- MORF4L2 (mortality factor 4 like 2)
- EP400 (E1A binding protein p400)
- RUVBL2 (RuvB like AAA ATPase 2)
- KAT5 (lysine acetyltransferase 5)
- NAA40 (N-alpha-acetyltransferase 40, NatD catalytic subunit)
- RUVBL1 (RuvB like AAA ATPase 1)
- ACTL6A (actin like 6A)
- MRGBP (MRG domain binding protein)
- EPC1 (enhancer of polycomb 1)
- MORF4L1 (mortality factor 4 like 1)

Gene list: histone H2A acetylation
The modification of histone H2A by the addition of an acetyl group. (Gene Ontology, GO_0043968)
Link: http://amigo.geneontology.org/amigo/term/GO_0043968
